microRNA set: RPL19
Species: Homo sapiens
Database: miEAA, miRTarBase mature

microRNAs (10):
hsa-miR-506-3p, hsa-miR-27b-3p, hsa-miR-27a-3p, hsa-miR-124-3p, hsa-miR-877-3p, hsa-miR-5197-5p, hsa-miR-23b-3p, hsa-miR-889-5p, hsa-miR-1180-3p, hsa-miR-100-5p
